Phenotype: normal microtubule bundle
Species: Schizosaccharomyces pombe
Database: PomBase single-locus phenotype annotations
Description: A physical cellular phenotype in which the amount, distribution, and morphology of microtubule bundles are normal (i.e. indistinguishable from wild type).
Identifier: FYPO:0007114
Synonyms: normal microtubule bundle physical object quality; normal MT bundle
Parent terms: is a normal subcellular component

Genes whose perturbation gives this phenotype (4):
- cut7 (kinesin-5 family plus-end directed microtubule motor, bimC subfamily Cut7): cut7-446 (amino_acid_mutation, Knockdown, microscopy) PMID:32441227
- ags1 (cell wall alpha-1,3-glucan synthase Ags1): ags1-1224 (unknown, Not assayed or wild type, microscopy) PMID:38442865
- sts5 (Dis3L2-like 3'-5'-exoribonuclease): sts5-276 (partial_amino_acid_deletion, Not assayed or wild type, microscopy) PMID:38442865
- mal3 (microtubule-binding protein Mal3): mal3(135-241) (partial_amino_acid_deletion, Overexpression, microscopy) PMID:32441227; mal3(1-197) (partial_amino_acid_deletion, Overexpression, microscopy) PMID:32441227; mal3(1-241),Q89E (amino_acid_deletion_and_mutation, Overexpression, microscopy) PMID:32441227; 3 more
